Organism: Homo sapiens
Source: Harmonizome dataset GO Cellular Component Annotations
Set type: cellular component
Association: gene-cellular component associations from curated gene annotations
Measurement: association by literature curation

Genes (7):
ATP5MGL, MT-ATP8, ATP5ME, ATP5PF, ATP5MG, ATP5PB, ATP5PD

Gene set: mitochondrial proton-transporting atp synthase complex, coupling factor f(o)
All non-F1 subunits of the mitochondrial hydrogen-transporting ATP synthase, including integral and peripheral mitochondrial inner membrane proteins. (Gene Ontology, GO_0000276)
Link: http://amigo.geneontology.org/amigo/term/GO:0000276
